HAAO (Homo sapiens): relations recorded in MSigDB transcription factor motif sets

HAAO has its expression controlled by TAL1; TCF3; TCF4.